Organism: Drosophila melanogaster
Source: Alliance of Genome Resources disease annotations
Evidence codes: IEA electronic annotation

Associated genes (1):
- SdhD (Succinate dehydrogenase, subunit D): implicated via orthology, IEA based on SDHD (Hsa)

Disease: pheochromocytoma/paraganglioma syndrome 1
A paraganglioma characterized by the development of neuroendocrine tumors, usually in adulthood that has material_basis_in heterozygous mutation in the SDHD gene.
Identifier: DOID:0061216
Synonyms: familial paragangliomas, 1; Paragangliomas 1; Paragangliomas, Familial Nonchromaffin, 1; PGL1; PPGL1
Parent terms: is a Hereditary Paraganglioma-Pheochromocytoma Syndromes
